GLIS3-AS1
Homo sapiens, Enrichr library lncHUB lncRNA Co-Expression

Set type: genes whose expression correlates most with the named gene across public RNA-seq samples
Resource: https://amp.pharm.mssm.edu/lnchub/

Genes (100):
- ADGB (androglobin)
- AK7 (adenylate kinase 7)
- ARMC3 (armadillo repeat containing 3)
- ASRGL1 (asparaginase and isoaspartyl peptidase 1)
- B9D2 (B9 domain containing 2)
- C10orf95 (chromosome 10 open reading frame 95)
- C1orf87 (chromosome 1 open reading frame 87)
- CAPS (calcyphosine)
- CAPSL (calcyphosine like)
- CATSPERD (catsper channel auxiliary subunit delta)
- CCDC157 (coiled-coil domain containing 157)
- CCDC40 (coiled-coil domain 40 molecular ruler complex subunit)
- CCDC78 (coiled-coil domain containing 78)
- CFAP100 (cilia and flagella associated protein 100)
- CFAP107 (cilia and flagella associated protein 107)
- CFAP144 (cilia and flagella associated protein 144)
- CFAP161 (cilia and flagella associated protein 161)
- CFAP210 (cilia and flagella associated protein 210)
- CFAP276 (cilia and flagella associated protein 276)
- CFAP43 (cilia and flagella associated protein 43)
- CFAP46 (cilia and flagella associated protein 46)
- CFAP53 (cilia and flagella associated protein 53)
- CFAP77 (cilia and flagella associated protein 77)
- CFAP90 (cilia and flagella associated protein 90)
- CFAP99 (cilia and flagella associated protein 99)
- CIMAP3 (ciliary microtubule associated protein 3)
- CIMIP1 (ciliary microtubule inner protein 1)
- CIMIP2A (ciliary microtubule inner protein 2A)
- CIMIP6 (ciliary microtubule inner protein 6)
- CLXN (calaxin)
- DNAAF1 (dynein axonemal assembly factor 1)
- DNAAF3 (dynein axonemal assembly factor 3)
- DNAH12 (dynein axonemal heavy chain 12)
- DNAI1 (dynein axonemal intermediate chain 1)
- DNAI4 (dynein axonemal intermediate chain 4)
- DNAI7 (dynein axonemal intermediate chain 7)
- DNAJB13 (DnaJ heat shock protein family (Hsp40) member B13)
- DNALI1 (dynein axonemal light intermediate chain 1)
- DRC2 (dynein regulatory complex subunit 2)
- DRC3 (dynein regulatory complex subunit 3)
- DRC7 (dynein regulatory complex subunit 7)
- ELP3 (elongator acetyltransferase complex subunit 3)
- ENKUR (enkurin, TRPC channel interacting protein)
- ERLN (endoregulin)
- EYA2 (EYA transcriptional coactivator and phosphatase 2)
- FAM181A (family with sequence similarity 181 member A)
- FAM217A (family with sequence similarity 217 member A)
- FAM81B (family with sequence similarity 81 member B)
- FANK1 (fibronectin type III and ankyrin repeat domains 1)
- FOXJ1 (forkhead box J1)
- GAS2L2 (growth arrest specific 2 like 2)
- GLIS3 (GLIS family zinc finger 3)
- GPX6 (glutathione peroxidase 6)
- HOATZ (HOATZ cilia and flagella associated protein)
- IFT22 (intraflagellar transport 22)
- IQUB (IQ motif and ubiquitin domain containing)
- LRRC23 (leucine rich repeat containing 23)
- LRRC43 (leucine rich repeat containing 43)
- LRRC46 (leucine rich repeat containing 46)
- LRRC71 (leucine rich repeat containing 71)
- LRRC74B (leucine rich repeat containing 74B)
- MORN2 (MORN repeat containing 2)
- MORN5 (MORN repeat containing 5)
- NPHP1 (nephrocystin 1)
- ODAD1 (outer dynein arm docking complex subunit 1)
- ODAD4 (outer dynein arm docking complex subunit 4)
- OR1K1 (olfactory receptor family 1 subfamily K member 1)
- OR2F2 (olfactory receptor family 2 subfamily F member 2)
- OR2Z1 (olfactory receptor family 2 subfamily Z member 1)
- OR5AS1 (olfactory receptor family 5 subfamily AS member 1)
- OR5C1 (olfactory receptor family 5 subfamily C member 1)
- OTOS (otospiralin)
- PAX8 (paired box 8)
- PIERCE1 (piercer of microtubule wall 1)
- PPIL6 (peptidylprolyl isomerase like 6)
- PRR23D1 (proline rich 23 domain containing 1)
- PRR23D2 (proline rich 23 domain containing 2)
- RAB36 (RAB36, member RAS oncogene family)
- RIBC1 (RIB43A domain with coiled-coils 1)
- ROPN1L (rhophilin associated tail protein 1 like)
- RSPH1 (radial spoke head component 1)
- RSPH4A (radial spoke head component 4A)
- RSPH6A (radial spoke head 6 homolog A)
- SOX17 (SRY-box transcription factor 17)
- SPA17 (sperm autoantigenic protein 17)
- SPEF1 (sperm flagellar and cilia associated 1)
- STK33 (serine/threonine kinase 33)
- STX18 (syntaxin 18)
- TEKT1 (tektin 1)
- TEKT2 (tektin 2)
- TEKT4 (tektin 4)
- TMEM231 (transmembrane protein 231)
- TTC21A (tetratricopeptide repeat domain 21A)
- TUBA4B (tubulin alpha 4b)
- VWA3A (von Willebrand factor A domain containing 3A)
- WDR38 (WD repeat domain 38)
- WDR93 (WD repeat domain 93)
- WFDC2 (WAP four-disulfide core domain 2)
- ZBBX (zinc finger B-box domain containing)
- ZMYND10 (zinc finger MYND-type containing 10)
